Organism: Mus musculus
Source: Mouse Genome Informatics, Mammalian Phenotype annotations of single-gene genotypes

Genes whose perturbation gives this phenotype (15):
- Acer1 (alkaline ceramidase 1): Acer1<tm1a(EUCOMM)Wtsi>/Acer1<tm1a(EUCOMM)Wtsi> PMID:27126290
- Acer3 (alkaline ceramidase 3): Acer3<tm1Cmao>/Acer3<tm1Cmao> PMID:26474409
- Asah1 (N-acylsphingosine amidohydrolase 1): Asah1<tm1.2Geno>/Asah1<tm1.2Geno> PMID:29908121
- Cers4 (ceramide synthase 4): Cers4<tm1.1Kwi>/Cers4<tm1.1Kwi> PMID:24738593
- Elovl1 (ELOVL fatty acid elongase 1): Elovl1<tm1.1Akih>/Elovl1<tm1.1Akih> PMID:23689133
- fm (foam cell reticulosis): fm/fm PMID:4306614
- Galc (galactosylceramidase): Galc<twi>/Galc<twi> PMID:20441793
- Mirc13: Mirc13<tm1.1Mtm>/Mirc13<tm1.1Mtm> PMID:29093267
- Npc1 (NPC intracellular cholesterol transporter 1): Npc1<m1N>/Npc1<m1N> PMID:26019327
- Pklr (pyruvate kinase liver and red blood cell): Pklr<em1Appsc>/Pklr<em1Appsc> PMID:35988463
- Plin5 (perilipin 5): Plin5<tm1e(KOMP)Wtsi>/Plin5<tm1e(KOMP)Wtsi> PMID:25161888
- Pnpla1 (patatin-like phospholipase domain containing 1): Pnpla1<tm1a(KOMP)Wtsi>/Pnpla1<tm1a(KOMP)Wtsi> PMID:28369476
- Sgms1 (sphingomyelin synthase 1): Sgms1<tm1Jia>/Sgms1<tm1Jia> PMID:22580896; Sgms1<Gt(E201D11)Wrst>/Sgms1<Gt(E201D11)Wrst> PMID:27788151
- Sgms2 (sphingomyelin synthase 2): Sgms2<tm1Jia>/Sgms2<tm1Jia> PMID:19286635; Sgms2<tm1Jia>/Sgms2<tm1Jia> PMID:25667419
- Zfp750 (zinc finger protein 750): Zfp750<tm1b(EUCOMM)Wtsi>/Zfp750<tm1b(EUCOMM)Wtsi> PMID:37115925

Phenotype: abnormal sphingomyelin level
deviation in the expected amount of any of a group of phospholipids that are found especially in, but not restricted to, nerve tissue and yield sphingosine, choline, a fatty acid, and phosphoric acid upon hydrolysis
Identifier: MP:0009823
Parent terms: is a abnormal phospholipid level; is a abnormal sphingolipid level
Child terms with annotated genes: sphingomyelinosis (2)
